Ganglioside GD2 (d18:0/18:1(9Z))
Homo sapiens, Harmonizome dataset HMDB Metabolites of Enzymes

Link: http://www.hmdb.ca/metabolites/HMDB11842
Set type: metabolite
Association: protein-metabolite associations by manual literature curation
Measurement: association by literature curation

Genes (39):
- GBGT1 (globoside alpha-1,3-N-acetylgalactosaminyltransferase 1 (FORS blood group))
- PIGZ (phosphatidylinositol glycan anchor biosynthesis class Z (Gwada blood group))
- PIGF (phosphatidylinositol glycan anchor biosynthesis class F)
- CPTP (ceramide-1-phosphate transfer protein)
- GM2A (ganglioside GM2 activator)
- PIGT (phosphatidylinositol glycan anchor biosynthesis class T)
- PIGA (phosphatidylinositol glycan anchor biosynthesis class A)
- PLEKHA8 (pleckstrin homology domain containing A8)
- PIGH (phosphatidylinositol glycan anchor biosynthesis class H)
- GBA2 (glucosylceramidase beta 2)
- LBP (lipopolysaccharide binding protein)
- PIGG (phosphatidylinositol glycan anchor biosynthesis class G (EMM blood group))
- PIGW (phosphatidylinositol glycan anchor biosynthesis class W)
- PLEKHA8P1 (pleckstrin homology domain containing A8 pseudogene 1)
- NPC2 (NPC intracellular cholesterol transporter 2)
- CD1D (CD1d molecule)
- PIGU (phosphatidylinositol glycan anchor biosynthesis class U)
- PIGC (phosphatidylinositol glycan anchor biosynthesis class C)
- PIGK (phosphatidylinositol glycan anchor biosynthesis class K)
- PIGP (phosphatidylinositol glycan anchor biosynthesis class P)
- B3GNT5 (UDP-GlcNAc:betaGal beta-1,3-N-acetylglucosaminyltransferase 5)
- PIGV (phosphatidylinositol glycan anchor biosynthesis class V)
- CD1E (CD1e molecule)
- GLTP (glycolipid transfer protein)
- CD1B (CD1b molecule)
- GPAA1 (glycosylphosphatidylinositol anchor attachment 1)
- B3GALT5 (beta-1,3-galactosyltransferase 5)
- PIGY (phosphatidylinositol glycan anchor biosynthesis class Y)
- PIGB (phosphatidylinositol glycan anchor biosynthesis class B)
- CD1A (CD1a molecule)
- PIGM (phosphatidylinositol glycan anchor biosynthesis class M)
- PIGL (phosphatidylinositol glycan anchor biosynthesis class L)
- PIGO (phosphatidylinositol glycan anchor biosynthesis class O)
- GLTPD2 (glycolipid transfer protein domain containing 2)
- PIGQ (phosphatidylinositol glycan anchor biosynthesis class Q)
- PIGX (phosphatidylinositol glycan anchor biosynthesis class X)
- PIGN (phosphatidylinositol glycan anchor biosynthesis class N)
- PIGS (phosphatidylinositol glycan anchor biosynthesis class S)
- CD1C (CD1c molecule)
